ZNF76
Homo sapiens, Harmonizome dataset JASPAR Predicted Human Transcription Factor Targets 2025

zinc finger protein 76.  (NCBI Entrez Gene Database, 7629)

Link: https://ncbi.nlm.nih.gov/gene/7629
Set type: transcription factor
Association: target gene-transcription factor associations predicted using known transcription factor binding site motifs
Measurement: association by computational motif search

Genes (2500):
SLC39A13-AS1, H4C15, FKBP6, TRIM74, TRIM50, H3C7, PRR20E, ZNF428, GTPBP6, MPZ, NANOS2, DUS3L, NPIPA8, TSPY10, ANKRD18A, LY75-CD302, ZFP57, RNPC3, LONP1, NKX2-4, MED16, UBE3C, PCGF3, CSNK2A2, SCAI,
ERLN, PPP1R2B, CHD6, HCAR1, KCNN4, AGAP5, PLA2G3, PKMYT1, ZNF714, TRIM6-TRIM34, ZNF197, SH3RF3, SCGB1C2, CST7, RPL15, LDHD, ASPG, SERPING1, STK11, PNMA6E, ASMT, RBMY1D, TIRAP, ATP5MC1, MYO7B,
CERS6, GPR162, POLR2J3, SLC25A21, TMEM18, CDPF1, NECTIN4, AMH, DDTL, EEF1AKMT2, FBF1, NANOS1, GLOD5, SBDS, EZH1, NIPSNAP1, POLG2, CCDC9, RAB25, MGLL, ABRAXAS2, H2AZ1, UCKL1, ZKSCAN2, NPY4R2,
TSPO, S100A9, AIPL1, BMERB1, ATP1A4, IFITM3, TUBA4B, POTEF, CDK10, LRRC3, RPAP1, GPRIN2, FLOT1, RBBP4, FGD3, METAP2, LMNB2, VAMP7, COX19, ADAM8, LIN37, CIC, ACTBL2, NDUFAB1, UBA1,
BIRC5, PEDS1, SRL, PHGDH, KIAA1671, MAPKAPK3, LGALS9, DAAM1, CALCOCO1, SPESP1-NOX5, IDO1, CD9, POLR3H, FAM227A, CBY1, SEMA7A, VDAC2, DGCR8, C1QC, ZNF285, ATOSB, CLDN4, FAM168A, SCAMP3, KCNC4,
MOB3B, OR10H5, CIDEC, SFTPA2, KIAA0753, TXNDC17, UXT, C1QTNF5, PRPF31, DPEP3, SNRPD2, SLC61A1, TNS3, OR6B3, SYT16, AMN, RAB17, PLEKHG4, PLD6, STH, CSK, POFUT2, PCLO, SLC44A4, HNRNPH3,
MAPKAPK2, CPNE2, SLC7A7, MRPL52, THTPA, IGFBP6, RBM6, IFNGR1, RRP1B, RIT2, PKP3, ALPP, S100A12, SRD5A2, CD70, APBB3, SLC35A4, RFPL3, GAL3ST3, SUN1, KCTD19, LRRC36, DSC3, VPREB3, SLC3A1,
NWD1, REXO2, SORD, TMEM267, MORC3, MYOM2, CEP295, HACL2, ARTN, RBFA, ZNF160, TACC1, HOXA4, CLDN7, OCIAD2, FAM25G, RPUSD1, C1QTNF1, HLA-DQB2, CRHR2, EPHA10, TNNI1, DNPEP, QTRT1, RGPD1,
DDA1, DAPK3, ADD2, FXYD6-FXYD2, SLC19A1, HSD17B1, NDUFAF1, NUP35, FANCL, TMUB1, FAAP20, FBXO6, PCSK1N, SP8, OAZ1, MYL7, CADPS, GPSM1, TOR1B, RBM5, FAHD1, PICK1, CHST5, MIURF, MCTS1,
RFPL2, TNIP2, PDZD2, MYH7, PPAN-P2RY11, RAD21L1, LITAFD, XAF1, GGTLC1, OPN1MW3, SLC25A6, ARL6, CYB5R1, PGAM4, TKTL2, PRPF4, CDC26, GLIS1, RPS6KB2, DYNC1I2, ASH1L, MSTO1, TEX13C, HAUS6, SRCAP,
ZNF212, MRPL13, LEO1, ZSWIM8, GALP, SGO2, NFKBIB, PRKD2, FEM1C, LAMTOR2, WDR73, FLOT2, UBE2D4, URGCP, CHD4, LARS1, STK25, IL23A, PTGDR, KIF20B, CTXND1, NBPF10, NUMA1, CDIP1, TMEM97,
NEK3, ALKBH8, USP48, THAP12, GVQW3, SNAPIN, PSMG3, ACKR5, USP35, HNF1A, AGK, USP32, WNK1, CCDC187, ASPNAT, ALDH18A1, PPIC, PIH1D1, CELSR3, RASGEF1A, FBXO47, C8B, UNC50, COA5, RCOR3,
YY1AP1, RBMY1J, RBMY1B, SAMD12, UBAP2, TFPT, DRD1, ATP6V0D1, ECE1, CTSW, DECR2, DAAM2-AS1, SYDE1, FZR1, SEPTIN9, OR6J1, CCDC169-SOHLH2, CNBP, KLHL40, ISYNA1, SLC15A4, ATG4C, SLC39A13, FAM13C, AQP12B,
ATF6B, INF2, GGT5, IGF2, TMEM144, RNASE7, ZNF761, TIMM22, THOP1, ZFHX2, ZNF551, ZNF789, NDUFB6, RPAP3, RBM41, MRPS35, ZBTB43, CD300LG, DCBLD1, GNB1L, RTL10, ZNF229, TENT4A, COL5A3, HSD17B6,
KRR1, UQCC5, DRICH1, KRT37, CNKSR1, CRTC2, TTF2, APOBEC3B, MFNG, RASSF3, TMEM130, RTP4, PDLIM7, OCA2, AGBL4, ELAVL4, SLCO5A1, CLSTN2, SLPI, DYNLRB1, ARID3B, GNPDA1, FGD5, TMEM102, APBA3,
PRKCI, FAM180B, MASTL, TGFBRAP1, PNMA5, SPDYE2B, SPDYE2, TAC3, WDR89, NARS1, SPDYE1, EPHB1, DHODH, SLC35A2, TNFAIP8, GDPD2, FCGRT, DDX27, ABHD18, LYG1, TPST2, STX2, ZNF598, NPW, STX18,
ARRB2, CTAG1A, KCNH8, RMP64, NOB1, FOXN3, PUM3, CLSTN1, ST20-MTHFS, EGFL7, UQCRHL, SPEF1, NLRC4, TNNI3, OSR1, CYP11B2, ARHGAP17, RAMP3, ZNF660, AKAP8, WNT10A, APLP2, SZRD1, SEC61A1, TIFAB,
CCDC3, FASTKD1, TMEM119, MVK, VSIG2, PCDHGA8, THOC2, RGN, PDGFA, ECSCR, BAG5, E4F1, HSD17B4, EME1, MRPL41, SOS1, PQBP1, SMIM47, GLT8D2, HCFC2, SACM1L, KDM4A, ZP4, ZNF780A, UMOD,
MEI1, PXDN, PTPN1, ZNF524, ACTL6A, CIMAP1B, UBXN1, SLC35E2B, ADCY6, PNKD, PTGER1, SPSB3, FGF9, POLD2, MAP3K19, CHAMP1, PLIN3, CTDSPL, HELZ2, RNF212, ZNF33B, PRX, NYAP1, FXYD5, DUSP13B,
ALPG, TCF7L2, EHD2, RAPGEF4, CHMP5, BAG1, ALDH3B2, GPHB5, RRM1, PEAR1, NSMCE2, WASHC5, DTX2, TSNARE1, PFN2, ANKLE1, TPRX1, OPTN, GALNT9, FBXL2, PCIF1, DPEP2, DLGAP3, AGA, CLTC,
DAG1, DNMBP, CKM, PPME1, SFTPD, NPIPB15, CNRIP1, BEX5, TEX44, RAD54L, MMAB, CHRDL2, USP8, SPIB, ARHGAP9, TNS1, CACNA1D, HDAC9, MAGEA3, NUP210L, NAPSA, TPRX2, FAIM, PRND, CHST6,
AQP5, SIVA1, CCDC122, B4GALT1, HSPG2, USP12, PLOD3, TUBB, RASSF1, L3MBTL4, EXO5, TM4SF4, MCIDAS, DPPA2, A2M, RABEP2, COX8A, ZNF823, FASTKD4, ELMOD1, GP9, RAB11FIP5, TLR9, ADAMTS3, SART1,
JSRP1, C3, GLRX3, RUFY2, IL17B, ANKRD36C, SH2D3C, DHRS4L2, KIF22, PGLYRP3, DYRK1B, NINJ1, DHDDS, WDR43, NLRX1, F2RL3, FGF5, KIAA0930, COX11, STXBP4, TSPAN14, MAGT1, SLC6A19, GPR83, FIRRM,
PRSS53, SQOR, PLEKHG5, SLC25A41, ATP10A, TNFRSF17, SELENOW, ZNF316, BAIAP2, ING3, TKT, SCYGR8, AKT1, EIF3M, CSMD3, HSPB1, UNC5D, TSKS, PRAC1, FGFR1, NICOL1, TSPAN15, WDR18, RGL4, A1BG,
MYLK3, DMRTA2, PEX11B, REC114, FBLN1, SOAT1, EML2, HAGH, SAC3D1, HNRNPC, NT5C3A, CXXC1, SPACA5B, RPN1, PPP2R2A, PPP1R27, SEMA6B, TOX, NEURL4, GSC2, CSRP1, RGPD5, TSLIG1, CARMIL2, OSBPL7,
ACTRT3, RET, TMSB15C, NPIPA2, WAPL, PRPF8, CTDP1, RIPPLY3, ADGRL1, SOX11, WDR86, SLC25A23, KDM4C, GRB2, FYCO1, DNMT3A, CBX4, MRPS5, ARHGAP35, SPOUT1, THUMPD2, GZMM, NPR1, NOM1, IL13,
ZFPM1, COX4I2, PITX3, MAPK14, GPR160, OR14I1, TTYH3, YY2, LSM2, COQ6, RPL7L1, SEPHS1, TMEM11, RNGTT, RXRB, PHF13, ZNF565, IFRD2, ZNF749, CTU1, MYDGF, KRT84, LCMT2, UTS2R, TMTC3,
MRPL42, ZNF337, CHMP4B, MMACHC, PRDM12, OSCAR, NDUFA3, NPHS1, FBXW11, POMZP3, PLA2G4D, PRKAA1, PSMD4, MAPDA, ZNF260, PSMD3, TTC27, STRADA, ZNF544, SIRT6, ANKRD24, PRPF19, MAU2, RPRML, FAM24B,
SNTG2, PINX1, NIBAN3, MAGEA10, PTGES2, SUSD2, VIPAS39, ABO, PLIN1, FASTK, CDON, ELOB, GNA11, MOB2, HAAO, KCNK5, PRKAR1B, RBPJL, ATP5F1D, TENT4B, TSR3, GNPTG, MAG, ALG10B, MGST2,
GABPB1, CCNT1, TRAPPC4, RPS25, PSMD13, SIRT3, DDX47, MYEOV, ZNF697, LRIG1, AOC2, TNFAIP2, TPGS1, FCGR2B, GINM1, NLN, LCMT1, CACNA2D3, E2F2, ZNF835, PIK3AP1, TMT1B, BRSK2, SLC23A1, RPS13,
TRMT1L, ETF1, REPS1, PNMA6F, FREM2, PCID2, CUL4A, COL12A1, ZNF587, NUP205, CDK11A, FBXL4, TTC16, GLIS2, IGFBP5, SERPINA4, PANK2, MSI1, ECH1, RIOX1, GOLGA8G, ADAM11, ZNF628, SIRPB1, ICAM2,
ZNF367, COMMD7, MSL3B, GFY, PTH2, SPTSSA, CHEK2, LRWD1, RAB40C, RAB30, MARCHF3, ATP6V1E1, GJA3, GEMIN8, ELFN2, CERS2, CCDC169, RHOBTB1, SLC19A2, TMEM258, FEN1, FADS2, CATSPER2, DDX6, CPZ,
TOR2A, RAB19, POU5F1, NBPF1, ZNF83, ZNF12, STK24, ERVK3-1, SFTPA1, NANOGNB, GOLGA3, CCNE2, FBXO46, AP3M2, ITGAD, HOGA1, CNIH2, KPTN, CD19, CATSPERD, NMT2, PDE4C, RGS2, PRMT5, MBD5,
RPLP1, SPNS1, CAV1, KANSL1, TATDN3, ZNF112, COA7, DHRS7, NTM, IL17F, CDK3, MAGEB6B, KCTD21, HEXB, GFOD1, STK10, MORF4L1, RPS6KL1, ZNF860, RAB3IL1, UBE2O, AANAT, NFAT5, MFN2, TMEM186,
LYPD3, PPARGC1B, SLC7A3, FAM193A, HACD1, ZNF333, ADGRE3, CXCL14, WFDC5, DDAH2, LSP1, IRF5, CLDN19, CDR2, SPHKAP, DTWD2, LGALS9C, RASGEF1C, IZUMO1, ICAM5, NIP7, VRK1, ZNF560, NSUN5, PATE1,
CDA, TTC28, HCRTR1, TRPV1, KCNQ4, PIGU, CRCT1, NKAIN1, CCDC159, ISCU, HOMER2, TJP2, CLN6, ELP5, R3HCC1L, SNX17, KRT23, CCL24, SRPK3, ADGRG1, MBOAT4, CCT8L2, CLEC7A, KRT38, SHQ1,
ALDH1A2, RFK, CCDC197, CHRAC1, ZNF44, NR1I3, SEC23A, UBQLN1, CRLF2, SIRT7, CDK11B, MBD4, MEN1, MAP7D2, RFX5, DOP1A, IRAK1BP1, MAEA, INMT, TMEM213, NLRP4, SERPINB9, BEX2, TRPM7, FOXB2,
HYLS1, RDH13, ARHGEF16, GLO1, PRAMEF20, TANGO2, ARVCF, DMAP1, FECH, CIMAP3, S100A5, VCPKMT, TCF3, VARS1, SLC5A7, DGCR6L, CAPN9, SRCIN1, TTC34, SLC71A2, KDM8, ACADVL, VASH1, FGF13, DNAJC5B,
COPB1, PRP4K, CASTOR2, TAF8, OR5AN1, ZNF688, PRH1, TAS2R14, RANBP1, MYOD1, TUBB6, RNASEH2B, ZNF879, PARP2, MYO3B, BHLHE22, CDH8, FUT7, TM4SF5, SBNO2, SLC4A1AP, PPP2R3B, HSD17B10, CHCHD4, PNOC,
ITGA6, PANX2, EFNA1, POTEB3, KRTAP13-3, SUN3, ATP6V1F, ACOD1, GOLGA6L25, TIMM21, LARP4, ZBTB22, TOE1, CMAS, CEACAM6, TMCO6, TEX51, IQCB1, SERPINF1, CAMKV, TGIF1, LPAR3, PLEK2, IPCEF1, SACK1A,
OXGR1, EXD3, RETN, LYPD5, ZNF283, MAGEA1, LSAMP, ZNF473, VRK3, XBP1, UNK, GPC1, MRPL38, KRTAP5-11, PRPS2, SH3GL2, CLEC17A, HMGA1, CHST2, PXMP4, KBTBD4, ZNF25, MAPK13, CBLL2, MTCH1,
SCGB3A1, THPO, ENDOU, GALNT18, PFDN6, ZFYVE1, IFI35, NOL8, ATP1B4, TRAF4, RCAN1, NPIPA5, FIBCD1, DSTYK, NOTO, RPS14, SNX27, TMC5, MBTPS1, GLMP, TOM1L2, METAP1, BRINP1, RBMXL3, MTA1,
POLR2L, GLS2, ABCA12, SPIN2A, NR5A2, UBC, PROK1, ANOS1, SHLD1, CYP2B6, TRIM25, DHRS11, B4GALNT2, ARHGAP39, METRNL, ANKRD16, PDE1C, SH3PXD2A, MOAP1, LYSET, TBC1D17, IL2RA, POLR2J2, ALDH1A3, SERPINI1,
PDCD10, ANKRD7, AREG, PEMT, ZNF750, HEATR4, TAS2R5, FFAR2, RSU1, RANBP2, DPCD, TBL1X, PAWR, CD248, ATP4A, PPIA, DR1, SAA2, SETDB2, ZNF18, SPSB1, NXF1, ELK4, ZNF443, ARID3A,
INKA1, ZNF211, ZBTB17, MRPS23, ZNF385C, PGA3, ADGRA1, ZNF799, CLDN17, LDHC, HDAC3, GUCY2C, CCL1, TGFB1I1, ZNF786, IZUMO2, PLA2G2E, CELA2A, CD55, PRICKLE4, SLC7A8, TPP2, DLL3, STON1-GTF2A1L, EEF1A2,
NCALD, ANXA8L1, ADCY4, TMEM183A, NLRP3, FBXO30, ATP8A2, KLC1, TTLL2, SPATA45, BIN3, TBL1XR1, HSF5, ANO4, OR52H1, VAMP2, SLC6A4, NOL6, CYP2A6, VGLL3, MYL5, HSPA1A, RADX, TUBA1A, IFT25,
BCL6B, NMRK2, PTPRN, MYCL, WFDC3, DNTTIP1, APBB1, MCOLN1, AVIL, MCF2L2, CANX, SEC11C, DPM2, CCL25, MFSD6, LARP1, OLA1, MAN2B1, WDR83, ZNF480, MYO1A, DDB1, CHRNA1, KCNIP1, CAPN15,
ZNF605, CHFR, HAND2, AQP4, TIPE1, TNFRSF21, RTL3, TOP3B, TMEM161A, MICOS10, ICOSLG, CHST15, PRELID3A, CYP27B1, MDFIC, CRIM1, MPP3, LCN10, CREB3L2, EPS15, C2CD3, SAMD10, CRB3, ZSWIM6, C1QTNF6,
ERO1B, ARHGAP40, PAXX, AIRE, MCM7, TPRA1, ANKRD35, C5AR1, ZNF45, BPNT2, PUM2, SNN, SPRR5, CYP3A4, UBE2R2, RPS24, NRG4, TMEM266, VN1R4, MOGAT1, FBXO15, NDUFV2, WFDC8, CEL, SNCAIP,
ALS2, UBE2N, NFYB, COL9A2, PGAM5, GADD45GIP1, ZNF205, KTI12, S100A14, AASS, MED22, ADAM19, PLEK, HSPA1L, TKFC, CLCF1, SCNN1D, SLFN11, CRLF3, STIL, PCDH11X, PCDH11Y, COX4I1, NUDT16L1, APOA5,
CEP164, UBP1, IFI6, RNF10, SPATS2L, CLEC18A, DAZL, CRIPT, TSEN34, NUDT22, DCST2, DCST1, CATSPERZ, DLGAP1, LCNL1, ZNF610, ITPRID1, BCL2L13, GATA4, GGNBP2, FBXO42, GPBAR1, PMF1-BGLAP, LOC124905743, TBX4,
MCM5, LMBRD2, HEPN1, TFCP2, ZBTB42, KCNMB4, SATB2, CAV3, INPP5B, CD209, IGSF22, H2AP, POLK, ETFRF1, IFT122, CPSF4, SGSM1, VPS37B, EXOC3L4, CHTF18, EEF1A1, NEUROD2, DCP1B, ICE1, SEC24A,
TBKBP1, CAMK1D, AMER2, ADRA2A, PHF5A, RHOXF2, CCDC93, NLRC3, POP7, HS1BP3, NEMP1, UBE2E2, WSCD1, IQCN, CTSF, INCA1, DPH7, SPATA31F3, PTF1A, VWA8, FAM186A, GCNT4, VPS11, TLX2, NUP98,
EXOSC7, LEPROT, REC8, CC2D1B, CDK6, INTS1, PLSCR4, PIK3CB, GDA, IL17REL, SSB, APBB2, CASP14, MYL6B, ALDH16A1, VPS35L, TMEM151A, EP400, ZNF790, IL17RD, CCDC112, PMEPA1, BNIP5, NR1D1, TFE3,
DRC3, TNFRSF13C, EPB42, STK26, CYTH1, SIN3B, SLC2A7, LDAF1, SH2D4A, CHRNE, LDHAL6A, EMC8, AADACL4, DRC1, TEP1, LGALS7B, MEGF11, BRIP1, IVD, INPP5A, PRSS33, CCDC167, PARD3, RAB3D, CSKMT,
GALR3, BEX3, ARMH2, GPR20, ZNF738, TFR2, ENPP5, P2RY8, TINCR, KRTAP9-6, UBASH3A, NGRN, CCL8, SMARCA2, PRMT3, ZNF251, SERP2, TEX13D, AGMAT, WWC1, ZC3H3, TCEA3, APOBEC2, MCAM, MDP1,
ZNF189, MRPL50, LTBP4, EDNRA, ACAA1, ZBTB18, ZCCHC12, SULT1A4, RRAD, LYNX1, NEURL3, CDK15, LY6G6F, RBBP8NL, PEAK1, PROCR, FKBP11, TRHDE, GLP1R, HGS, PEX26, CSTF2, IMPA2, FZD2, FANCD2OS,
INAFM2, GGTLC3, PTGIR, SOS2, TBC1D12, FGR, RHBG, SND1, KRTAP10-11, B3GAT1, PTGR1, MRPL35, UNC93B1, NRDC, SERPINE2, RASL11A, COASY, JAGN1, ZNF805, TXNL4A, PCP2, DPF2, CECR2, ZNF883, UGT3A1,
MFSD12, ZFYVE26, B4GALT4, CCDC177, WFDC12, DOK4, RUFY4, MXD1, ADCYAP1R1, ITGA2B, BIK, LTO1, RSRC2, KNTC1, EXOC3L1, DUSP10, UBIAD1, SFT2D2, UBE2I, TGM2, DQX1, KHSRP, NRF1, SCIMP, H2BC4,
CLIC3, CCL17, PYDC1, WARS2, UPB1, LAMA2, DCANP1, PIP4K2C, PSAPL1, PPY, BRD8, CTAG1B, SP2, MATCAP2, NUAK2, TMEM132A, NR2C2AP, COX18, PLIN4, SLC4A3, FZD8, PCBP4, FCRLA, TSLIG3C, SKIC8,
PHKG1, PDE4D, PTK6, APOBR, TTC9B, ARL17B, DMTN, CHURC1-FNTB, ERAS, LCN6, RNASE10, UQCRC2, FLCN, AKIP1, DENND2B, PITPNM1, CLPSL1, NT5DC4, KCNJ14, TMSB10, TAF6, FCRLB, HNRNPCL4, ANLN, CDCA7,
GON7, XCL2, PYGO2, ATF5, SELENOV, XAB2, PET100, VCY, DUSP5, RPEL1, NOCT, SAPCD1, OSTM1, NR2E1, TRIM31, RUNX1, PRNP, IRF4, ARPIN-AP3S2, DNAJC8, NSUN4, MYO7A, LDLR, EDA2R, RASA4,
RASA4B, RBM14-RBM4, BBX, CPEB2, FAM177A1, YWHAE, AKT3, H2AB2, TANC1, SETD1A, KCND3, PRPH2, TMEM215, TBL2, NMI, SLC46A3, B4GALNT4, LRIG3, CTPS1, HDHD3, ARL4D, ARL8B, RPTOR, WNT7A, GAL3ST1,
IFNAR2, SPTAN1, CFH, EIF2AK1, PCYT2, VRK2, DBN1, UBE2QL1, ANGEL2, OR8S1, MED18, GPR68, BCAT1, ASPDH, JOSD2, GPR25, GTF2IRD1, CFAP73, TCEANC, RBM3, HM13, BICRA, SOX13, DBNL, SYPL2,
P2RY4, LRRC18, HBZ, KRTAP9-3, EXO1, NSMAF, KCNA1, ANP32B, SMIM1, CCL26, GIPC1, RABAC1, ITIH4, NSD3, XTBD1, BABAM2, ACTA1, KRT35, CSTB, SLC1A6, GAPDH, FAM90A14, ZBTB12, MYO3A, CFAP97D1,
ADAM2, KRT72, ZNF165, AGO4, NFKBID, PRSS41, CA9, TRIM8, PRRT4, THEMIS2, RPL36, NNMT, CD22, AURKC, CCNI, ACOT13, TDP2, SEMA4B, OBSCN, SPIN3, MS4A5, SMPD3, FAM171A2, AFDN, SKOR2,
IL9R, SMOX, ACP3, DNAH5, HORMAD2, ZNHIT6, HPD, KLC3, SYNGR2, ADCK2, PLP1, FBXO45, FAM204A, AZU1, LRRC37B, ZNF555, CCDC80, NPIPA3, BCLAF1, ZNF341, ADSL, IYD, IKZF4, NLRP7, GJB1,
NLGN3, RCAN2, HRH3, RFPL1, UBE4B, FAM234A, LHX8, TMEM236, ZNF284, TVP23C-CDRT4, ZBTB25, CD300LF, BCS1L, EEF1AKMT1, APOF, ASMTL, ZNF442, LY6E, LHPP, DCAKD, SLC39A7, THOC7, KLHL21, COX7C, CHCHD6,
MRTO4, ARMH3, MZF1, PLGLB2, TRAPPC13, SHLD3, ARGLU1, MAP3K10, TTC33, TUBGCP3, WLS, PTGES3, UBR2, KIF2C, CDC45, ZNF773, ZNF843, TASOR, GALM, POLE3, LEP, LRP12, SETMAR, UPRT, NUP88,
HEATR3, RPH3A, RAB1B, PGBD5, TOGARAM2, FBXO44, LRFN5, TNR, POLR3F, DZANK1, PRIMA1, LYSMD1, BUB3, RRP12, DAZAP1, TMEM70, ELOC, TTC9, CCDC126, RIC8B, ZNF510, KLRD1, ZFHX4, ADGRG5, KSR1,
ZNF174, ZSCAN32, PDZK1, RYBP, MOCOS, UFSP1, LSM14A, EHD3, CAPN14, TP53, PFKFB4, ACADM, SEPSECS, PAFAH2, KRTCAP2, GTPBP8, TRIM46, PIK3R6, TMEM63B, DGAT1, NEDD8, NEDD8-MDP1, GMPR2, DYNC2LI1, EIF3J,
TNFRSF14, TPRG1L, SLC25A30, H2AC11, LLGL1, CFAP95, ZNF114, WDR76, COL6A2, MTFR1L, TSNAX, RBM38, CLRN1, PRDM5, AUP1, STOML1, PML, ZCCHC8, FKBP2, TDO2, SLCO6A1, ZNF774, NONO, ZNF667, EFNB1,
LILRA1, GPRASP2, PSMA3, NFATC2IP, PPIL2, TTLL4, RNPEPL1, CEP290, TFF3, SMARCAL1, EFCAB11, NCAPH, ZFAND6, PNMA3, PHB1, SPTBN1, TRIM68, DPM3, ASTE1, GPR63, INSIG1, H2BN1, SLC25A51, PGBD2, ANXA1,
PRAMEF26, CXCL16, CD5, LRCOL1, RPL39, ASB8, MYOM1, ZSCAN22, LEFTY2, AHSA1, DDX53, CR1, BARX2, CFAP36, USP9Y, LRRC61, ADAMTS4, VTCN1, CCDC191, SH2D6, BOP1, CYP2A7, PHRF1, AHR, POC1B-GALNT4,
RELL1, ARMCX5-GPRASP2, ZNF837, CCNF, LRRC37A3, FMO5, ZNF180, ACACB, CREM, THOC5, TMLHE, PPIH, RAB1A, VNN2, PTPRR, ZFP28, TREML2, SNIP1, ADCK5, CDK5, CCT7, SLC25A10, OR10AC1, GRIN2A, BTF3L4,
MDM4, KLF13, GPR137C, POLR1A, LCE1A, IL2RB, MPHOSPH6, ACOT2, FRMD3, FLT3LG, PRELID1, GSDMA, TADA1, ZFPM2, BSDC1, ACSM6, DDX50, IGSF9B, SLBP, PLA2G4B, ATP6V1C2, HMGN2, IRF8, NANOS3, CEP295NL,
UCN3, WDR81, UMODL1, USP40, ASXL1, NDUFB3, HYCC2, ZNF207, GPD1L, GABRE, BCL2L12, FNDC4, CRTAP, CLPTM1L, SERPINA5, SLC38A1, LRRC14B, RBL1, MCMBP, SEC23IP, RASGRP3, CIMIP2C, RCC2, SULT1A3, GPKOW,
OR56A1, NUTF2, CNTLN, ZNG1E, ZNF780B, WNT1, TNPO2, SLC22A1, GATM, AFG2B, TELO2, PSMB6, ADCY2, TULP2, ACD, TRPC7, KLHDC8A, FAM78B, TPI1, SRSF1, B3GALNT2, ABCB4, MYNN, NOP56, IRF2BP1,
CCDC146, FAM50B, AGGF1, IER2, STX10, ALG3, EEF1AKMT4-ECE2, EEF1AKMT4, PEDS1-UBE2V1, STX8, CFAP52, ZNF236, CTDSP1, PFKP, ROGDI, CPT2, SNTB1, GRK5, ZNF329, EIF4EBP1, ALKBH4, ITIH3, MAPK3, NFIX, TMC8,
TNFRSF25, PABPC1, HRC, TSGA13, STAT3, SETD5, KPNB1, CIMIP2A, VPS26A, PLEKHM3, LGR6, RHOD, ELF5, EWSR1, CCDC154, SRRT, WNT2, NBPF20, SLC30A1, NBPF15, OR1J2, RAPSN, PPM1F, GSPT2, OR5M8,
EGLN3, BICD2, MYCBPAP, KRTAP5-7, TMEM63C, DEXI, DENR, PDE11A, GCLC, YIF1B, ANKRD42-DT, MINPP1, GML, RDH10, PPCS, SGTB, PPCDC, TBX5, HSF2BP, EPPK1, NDUFC2, CCDC150, CORIN, ZNF235, BCL2L11,
RASAL3, SIPA1L2, SPAG5, GSDMB, STOML2, PFN1, LIN54, ACTN1, CSNK2A2IP, CLASRP, MAB21L4, PBX1, CAMK2B, LRTOMT, LRRC51, TRAPPC2, OFD1, ADAR, ATG2B, PASD1, ZNF536, DNAJA1, APTX, FITM1, LCP2,
VANGL2, ATP13A1, ATF7, SDHAF1, ZSWIM9, TEKTIP1, TXNL4B, ANXA2R, TMBIM1, ZFP92, LBHD1, MEX3C, SERINC2, PLCD1, BLTP2, CCP110, ACAD9, MT3, PRORP, TM4SF20, PPP6R1, TIMMDC1, NFXL1, PPRC1, LAMTOR5,
MAGEA2B, FAAP24, SGTA, FOXJ3, TLX1, ILF2, COPS6, PRAMEF33, ECEL1, FAM220A, SMIM10L3, BOD1, PPP1R13L, KLHL22, KRTAP12-2, AP2S1, DNAJC4, TNRC6A, DZIP1L, UBE2D1, OR2Z1, LIAT1, CPLANE2, CLPP, CREBL2,
ZNF282, CACNG6, PRAMEF12, NDUFV1, AKT2, U2AF2, OBP2B, TMX4, KCTD17, TMX1, TCN2, PES1, PUDP, ZNF592, PHLDA3, PCDHB16, ENPP7, AMN1, DDX52, IFITM10, CRYBA4, ABCB10, MTLN, TTC21B, UBE2S,
TP53AIP1, ZFYVE19, USH1G, CIZ1, SPATA22, MAGEA12, CSAG1, DCHS1, SVIP, OLFM1, CDHR4, SEBOX, CCDC124, MEAF6, TMCO4, HMGB2, CENPH, HERC4, TARBP2, PRM2, CENPL, ZNF578, LPCAT1, SON, GFAP,
SPANXA2, FAM171A1, CCRL2, GNAT1, CENPV, RAB36, C1QTNF12, CLDN10, SALL1, NPHP4, KARS1, IPO7, TBX20, RUSC2, E2F3, NOXA1, GLI2, SPRR2E, ESR1, YJU2, FSD1L, ATP6AP1, PATJ, MED11, CRK,
SDCCAG8, GSTT2, HID1, GLT8D1, STX4, CCDC117, CDCA7L, TMEM210, BNIP2, MEIOSIN, SLC25A36, DEFB113, DPRX, NSUN3, MRPS34, DIABLO, FCGR2C, WAS, MEF2A, REEP3, PRR9, ARHGEF7, NTPCR, SYNDIG1L, RAD9A,
GOLGA8S, GOLGA8F, LAMB1, UPP1, MFSD6L, TMED7-TICAM2, PRTFDC1, AP3S2, OR6Y1, LRRC15, HPSE, HYCC1, ZNF417, KRTAP12-1, FUZ, PGLYRP4, SH2D1B, ISY1-RAB43, BCL2L15, CCZ1B, PAPSS2, CWC25, DAGLA, GLYCTK, KRTAP5-3,
ADAT3, SCAMP4, CHMP2A, ANKRD42, GJB4, DCXR, SLC25A13, TRAPPC3, AGBL3, TNFSF14, SCGB2A2, ENOX2, LGALS3BP, PSMA4, GLI3, ZNRD2, CCL27, ST6GAL2, TYK2, UBE4A, ERICH2, KLHL33, UROD, ZMAT5, GPRIN1,
ASB2, TDG, UQCC6, DDX1, NOTCH2, KDM2B, FUT2, SCN3A, CEP152, DHPS, WDR55, POLR2I, GABARAPL1, ITGAM, BLOC1S6, FAT3, CPAP, FBXO2, RPL22L1, SPMIP8, PRIM1, ATP5PF, SYSRN, SIPA1L3, NFAM1,
TRIB2, ABCC1, GTF2I, MXD4, FOXK2, KRT19, EVL, ATP2A2, UPF3B, SNCG, SMIM41, GRIPAP1, JAG1, CD180, LAIR1, SCT, RAB3A, COBL, NOTCH3, AVPR2, KCTD20, PXT1, ZMYND8, AP1AR, HOXB13,
ULK3, ADCY8, FKRP, PTGDS, BARD1, BLMH, KCTD10, UBE3B, SMCR8, TOP3A, TPPP3, SYK, NHS, AKR1B10, NXPH4, PIWIL4, ITPKA, PPM1K, DNAJC17, NMNAT2, CARD14, MICB, IDI2, SULT2A1, APIP,
UQCR10, CAND1, CMKLR1, FABP3, TCEAL8, RDH14, USP42, MBD1, CARD10, ARMC12, LY9, PGPEP1L, CILP, SLC25A15, TMEM43, LIMS2, LCN8, UGT1A4, S1PR4, AGFG1, MCF2L, RTL8C, ZNF304, EMCN, BMP8B,
GPR61, WDR13, ELP6, SLC6A2, SVOPL, WDR46, CENPP, UVRAG, CLCNKB, GNAS, DHX34, WTIP, MYRF, KMT2B, NFE2, COPZ1, TMEM150B, IFRD1, FAN1, CDCP2, YME1L1, MTG1, TPTE, KMT2E, OR2A1,
LMBR1, FAM222A, SIRPG, ZG16, CALY, CD74, ETV3, CCDC152, EVPLL, CHRDL1, RELL2, TRAPPC6A, ARMCX2, PKIB, CYP1A2, ACTG1, ZDHHC3, LRRC74B, FAM169A, UFC1, RIGI, FBH1, C2CD5, PHKB, TUT4,
RNF224, ZNF680, FLRT2, GJA4, TM6SF2, MB21D2, ABL1, MRPL30, CT45A1, LSM5, AVL9, BRD3OS, JPH3, PRRC2B, PSME3, GAR1, CATSPERQ, CPTP, INTS11, KCNH1, PEX7, RPL23A, SLC16A6, GPAA1, ANKK1,
KAT8, USHBP1, SLC22A3, ARHGEF15, MATCAP1, LPIN1, MMP8, SLC27A5, SMIM26, THYN1, DEFB103B, DEFB124, PYROXD2, ZNF273, NCBP3, ART5, KCNB2, CABP5, YJEFN3, PCDHGB1, PRR22, PHACTR4, FUBP3, CENPU, TRIR,
DDAH1, MAP7D1, USP4, COG3, SHPK, FZD4, PVALB, ZNF570, UQCC4, KLHL30, KLF5, MAGEB10, HSBP1L1, PPP1R9B, QPRT, CRTAC1, NES, FOLR2, SS18L1, ZNF485, PARD3B, PRG2, CD59, TBC1D8, CNOT11,
NACC1, RNF151, FOXL3, MYH14, NOL12, OR2AG2, IL10RB, OR9G4, MAP3K20, NBAS, ROPN1, KLRG1, RNASE1, KIRREL1, NOP58, EIF2B5, SH3PXD2B, TMX3, CCDC102B, ALDH3A1, FAM227B, ZGPAT, NFIB, PNPLA1, ASB10
